# decreased transposable element-derived small RNA level

Organism: Schizosaccharomyces pombe
Source: PomBase single-locus phenotype annotations

A cell phenotype observed in the vegetative growth phase of the life cycle in which the amount of small RNA (such as siRNA) derived from transposable element transcripts measured in a cell is lower than normal.

Genes whose perturbation gives this phenotype (1):
- nts1 (protein Nts1): nts1+ (wild_type, Overexpression, transcript expression level) PMID:25002536

Identifier: FYPO:0003236
Synonyms: decreased transposable element-derived small RNA level during vegetative growth; decreased transposable element-derived small transcript level; decreased transposon-derived small RNA level; reduced transposable element-derived small RNA level
Parent terms: is a decreased RNA level during vegetative growth
